Organism: Homo sapiens
Source: Enrichr library Rummagene transcription factors
Set type: gene sets mined from supplementary tables of open-access papers
Resource: https://rummagene.com/

Genes (25):
STT3B NPC1 CD109 DPP4 SLC44A2 EGFR ASPH SYPL1 ALCAM CD47 TPBG CD276 TMED9 DSG2 LAMP1 IGF1R L1CAM IGF2R SUN2 CDCP1 ST14 QSOX2 CD151 HYOU1 PLOD2

Gene list: PMC8162070-SC-011-D0SC04199H-s002.xlsx-SNA-Protein Name SNAI1
Study: PMC8162070
